MP:0002723 abnormal immune serum protein physiology
Mus musculus, Enrichr library MGI Mammalian Phenotype 2017

Set type: genes associated with a phenotype

Genes (16):
- Apoe (apolipoprotein E)
- Ccr2 (C-C motif chemokine receptor 2)
- Clec4d (C-type lectin domain family 4, member d)
- Lbp (lipopolysaccharide binding protein)
- Icosl (icos ligand)
- Igh-J (immunoglobulin heavy chain, joining region)
- Ighm (immunoglobulin heavy constant mu)
- Il2rg (interleukin 2 receptor, gamma chain)
- Il4ra (interleukin 4 receptor, alpha)
- Lat (linker for activation of T cells)
- Man2a1 (mannosidase 2, alpha 1)
- Rhbdf2 (rhomboid 5 homolog 2)
- Stat6 (signal transducer and activator of transcription 6)
- Tbxa2r (thromboxane A2 receptor)
- Tcirg1 (T cell, immune regulator 1, ATPase, H+ transporting, lysosomal V0 protein A3)
- Vav1 (vav guanine nucleotide exchange factor 1)
